# cellular response to diacyl bacterial lipopeptide

Organism: Homo sapiens
Source: Gene Ontology annotations
Aspect: biological process
Evidence codes: IBA biological aspect of ancestor; IDA direct assay; IMP mutant phenotype; ISS sequence or structural similarity

Any process that results in a change in state or activity of a cell (in terms of movement, secretion, enzyme production, gene expression, etc.) as a result of a diacylated bacterial lipopeptide stimulus.

Genes annotated directly (5):
- MIR105-1 (microRNA 105-1): involved in, IMP (occurs in gingival epithelial cell) PMID:19509287
- CD14 (CD14 molecule): involved in, IDA PMID:16880211
- TLR6 (toll like receptor 6): acts upstream of or within, IDA PMID:19931471 | involved in, IDA PMID:16880211; IBA
- CD36 (CD36 molecule (CD36 blood group)): involved in, IDA PMID:16880211; ISS
- TLR2 (toll like receptor 2): acts upstream of or within, IDA PMID:19931471 | involved in, IDA PMID:16880211

Identifier: GO:0071726
Synonyms: cellular response to diacylated bacterial lipoprotein
Parent terms: is a cellular response to bacterial lipopeptide; is a response to diacyl bacterial lipopeptide
